Organism: Drosophila melanogaster
Source: Alliance of Genome Resources disease annotations
Evidence codes: IEA electronic annotation

Associated genes (3):
- Gad1 (Glutamic acid decarboxylase 1): implicated via orthology, IEA based on Gad2 (Mmu)
- Mfe2 (peroxisomal Multifunctional enzyme type 2): implicated via orthology, IEA based on HSD17B4 (Hsa)
- milt (milton): implicated via orthology, IEA based on Trak1 (Mmu)

Disease: Stiff-Person syndrome
A movement disease that is of unknown etiology characterized by progressive rigidity.
Identifier: DOID:13366
Synonyms: congenital stiff-man syndrome; congenital stiff-person syndrome; familial startle disease; hereditary hyperekplexia; Moersch Woltmann Syndrome; SPS
Parent terms: is a hyperekplexia; is a syndrome; is a spinal cord disease; is a autoimmune disease of the nervous system; is a movement disease
